Organism: Homo sapiens
Source: DisGeNET, curated associations
Class: Disease or Syndrome

Associated genes (6):
- ERCC2 (ERCC excision repair 2, TFIIH core complex helicase subunit): score 0.90; GENOMICS_ENGLAND, ORPHANET; 1 papers
- ERCC3 (ERCC excision repair 3, TFIIH core complex helicase subunit): score 0.60; GENOMICS_ENGLAND, ORPHANET; 1 papers
- MPLKIP (M-phase specific PLK1 interacting protein): score 0.55; CTD, ORPHANET; 0 papers
- GTF2H5 (general transcription factor IIH subunit 5): score 0.40; ORPHANET; 1 papers
- GTF2E2 (general transcription factor IIE subunit 2): score 0.32; ORPHANET; 1 papers
- RNF113A (ring finger protein 113A): score 0.32; ORPHANET; 1 papers

Disease: Trichothiodystrophy Syndromes
UMLS: C1955934
